Relations of Homo sapiens CUL3 in curated interaction databases, through Pathway Commons (part 3 of 4)

CUL3 interacts with NCAPG2 (BioGRID) [PMID 35563538]; NCAPH2 (BioGRID) [PMID 35563538]; NCBP1 (IntAct/BioGRID) [PMID 21145461]; NCBP3 (IntAct/BioGRID) [PMID 21145461]; NCL (IntAct/BioGRID) [PMID 21145461, 35563538]; NCLN (BioGRID) [PMID 35563538]; NCOA3 (BioGRID) [PMID 22147914]; NCOA4 (BioGRID) [PMID 35563538]; NCSTN (BioGRID) [PMID 35563538]; NDUFA10 (BioGRID) [PMID 35563538]; NDUFA2 (BioGRID) [PMID 35563538]; NDUFA4 (IntAct/BioGRID) [PMID 21145461, 35563538]; NDUFA4P1 (BioGRID) [PMID 21145461]; NDUFA5 (IntAct/BioGRID) [PMID 21145461, 35563538]; NDUFA9 (BioGRID) [PMID 35563538]; NDUFS1 (IntAct/BioGRID) [PMID 21145461, 35563538]; NDUFS2 (IntAct/BioGRID) [PMID 21145461, 35563538]; NDUFS3 (IntAct/BioGRID) [PMID 21145461, 26949739, 35563538]; NDUFS7 (BioGRID) [PMID 35563538]; NDUFS8 (BioGRID) [PMID 35563538]; NEBL (BioGRID) [PMID 35563538]; NEDD8 (IntAct/DIP/BioGRID/HPRD) [PMID 10500095, 16503656, 17192413, 18274552, 21145461, 27029275 and 4 more]; NEK7 (BioGRID) [PMID 35563538]; NEK9 (BioGRID) [PMID 35563538]; NELL2 (BioGRID) [PMID 35563538].
CUL3 interacts with NEMP1 (BioGRID) [PMID 35563538]; NFATC3 (BioGRID) [PMID 35563538]; NFE2L2 (BioGRID) [PMID 15367669, 15601839]; NFKB1 (IntAct/BioGRID) [PMID 21145461]; NFKB2 (BioGRID) [PMID 35563538]; NFX1 (BioGRID) [PMID 35563538]; NFXL1 (BioGRID) [PMID 35563538]; NID1 (BioGRID) [PMID 35563538]; NID2 (BioGRID) [PMID 35563538]; NIFK (IntAct/BioGRID) [PMID 21145461]; NIPSNAP1 (BioGRID) [PMID 35563538]; NIPSNAP2 (IntAct/BioGRID) [PMID 21145461, 35563538]; NISCH (IntAct/BioGRID) [PMID 21145461, 35563538]; NKAPD1 (IntAct/BioGRID) [PMID 21145461]; NKRF (IntAct/BioGRID) [PMID 21145461]; NLE1 (IntAct/BioGRID) [PMID 21145461]; NLRP1 (BioGRID) [PMID 25011449]; NLRP3 (BioGRID) [PMID 36936774]; NLRX1 (BioGRID) [PMID 35563538]; NMD3 (BioGRID) [PMID 35563538]; NME1 (BioGRID) [PMID 35563538]; NOB1 (BioGRID) [PMID 35563538]; NOC3L (BioGRID) [PMID 35563538]; NOC4L (BioGRID) [PMID 35563538]; NOL9 (BioGRID) [PMID 35563538].
CUL3 interacts with NOLC1 (BioGRID) [PMID 35563538]; NOMO1 (BioGRID) [PMID 35563538]; NONO (IntAct/BioGRID) [PMID 21145461, 35563538]; NOP2 (IntAct/BioGRID) [PMID 21145461, 35563538]; NOP56 (IntAct/BioGRID) [PMID 21145461]; NOP58 (IntAct/BioGRID) [PMID 26949739, 35563538]; NOSIP (IntAct/BioGRID) [PMID 21145461, 35563538]; NOTCH1 (BioGRID) [PMID 25401743, 35563538]; NOTCH2 (BioGRID) [PMID 35563538]; NOTCH3 (BioGRID) [PMID 35563538]; NPDC1 (BioGRID) [PMID 35563538]; NPEPPS (IntAct/BioGRID) [PMID 21145461, 35563538]; NPM1 (IntAct/BioGRID) [PMID 21145461, 35563538]; NR1D2 (BioGRID) [PMID 35563538]; NR1H2 (BioGRID) [PMID 35563538]; NR2F2 (BioGRID) [PMID 35563538]; NR3C1 (BioGRID) [PMID 35563538]; NSD3 (BioGRID) [PMID 35563538]; NSF (IntAct/BioGRID) [PMID 21145461, 35563538]; NSFL1C (BioGRID) [PMID 18775313]; NSMCE2 (BioGRID) [PMID 35563538]; NSMCE4A (BioGRID) [PMID 35563538]; NSUN2 (IntAct/BioGRID) [PMID 21145461, 35563538]; NT5DC2 (IntAct/BioGRID) [PMID 21145461, 35563538]; NTPCR (IntAct/BioGRID) [PMID 21145461, 35563538].
CUL3 interacts with NTRK1 (BioGRID) [PMID 25921289]; NUBP1 (BioGRID) [PMID 35563538]; NUBP2 (BioGRID) [PMID 35563538]; NUBPL (BioGRID) [PMID 35563538]; NUDC (BioGRID) [PMID 35563538]; NUDCD3 (IntAct/BioGRID) [PMID 21145461, 28514442, 33961781, 35563538]; NUDT16L1 (IntAct/BioGRID) [PMID 21145461]; NUDT21 (IntAct/BioGRID) [PMID 21145461]; NUP107 (IntAct/BioGRID) [PMID 21145461, 35563538]; NUP133 (BioGRID) [PMID 35563538]; NUP153 (IntAct/BioGRID) [PMID 21145461, 35563538]; NUP155 (IntAct/BioGRID) [PMID 21145461, 35563538]; NUP160 (IntAct/BioGRID) [PMID 21145461, 35563538]; NUP188 (BioGRID) [PMID 35563538]; NUP205 (IntAct/BioGRID) [PMID 21145461, 35563538]; NUP210 (BioGRID) [PMID 35563538]; NUP214 (IntAct/BioGRID) [PMID 21145461, 35563538]; NUP50 (IntAct/BioGRID) [PMID 21145461, 26344197, 35563538]; NUP62 (IntAct/BioGRID) [PMID 21145461, 35563538]; NUP85 (BioGRID) [PMID 35563538]; NUP88 (IntAct/BioGRID) [PMID 21145461, 35563538]; NUP93 (IntAct/BioGRID) [PMID 21145461, 35563538]; NVL (IntAct/BioGRID) [PMID 21145461]; NXF1 (IntAct/BioGRID) [PMID 21145461]; NYAP1 (IntAct/BioGRID) [PMID 21145461].
CUL3 interacts with OAT (BioGRID) [PMID 35563538]; OBI1 (IntAct/BioGRID) [PMID 21145461, 35563538]; OFCC1 (IntAct/BioGRID) [PMID 21145461]; OGT (BioGRID) [PMID 35563538]; OIP5 (BioGRID) [PMID 24269809, 35563538]; OLIG2 (IntAct/BioGRID) [PMID 21988832]; OPA1 (IntAct/BioGRID) [PMID 21145461, 35563538]; OR2T35 (IntAct/BioGRID) [PMID 21145461]; OR8D1 (BioGRID) [PMID 20080956]; ORC3 (BioGRID) [PMID 35563538]; OSBPL8 (BioGRID) [PMID 35563538]; OSTF1 (BioGRID) [PMID 33961781]; OTUD1 (BioGRID) [PMID 35941131]; OTUD7B (BioGRID) [PMID 35563538]; OXA1L (BioGRID) [PMID 35563538]; P3H1 (BioGRID) [PMID 21145461]; P3H4 (BioGRID) [PMID 35563538]; P4HA1 (IntAct/BioGRID) [PMID 21145461, 35563538]; P4HA2 (BioGRID) [PMID 35563538]; P4HB (IntAct/BioGRID) [PMID 21145461, 35563538]; PABPC1 (IntAct/BioGRID) [PMID 21145461, 35563538, 35831314]; PABPC4 (IntAct/BioGRID) [PMID 21145461]; PABPN1 (IntAct/BioGRID) [PMID 21145461]; PAICS (IntAct/BioGRID) [PMID 21145461, 35563538]; PAIP1 (IntAct/BioGRID) [PMID 21145461].
CUL3 interacts with PAIP2 (BioGRID) [PMID 35563538]; PAK1IP1 (BioGRID) [PMID 25011449]; PALB2 (IntAct/DIP/BioGRID) [PMID 26649820]; PALD1 (BioGRID) [PMID 35563538]; PANK4 (BioGRID) [PMID 35563538]; PAPLN (BioGRID) [PMID 35563538]; PARG (BioGRID) [PMID 35563538]; PARK7 (BioGRID) [PMID 35563538]; PARP1 (BioGRID) [PMID 35013556, 35563538]; PARP9 (BioGRID) [PMID 35563538]; PARPBP (BioGRID) [PMID 35563538]; PARS2 (BioGRID) [PMID 35563538]; PASK (BioGRID) [PMID 35563538]; PATZ1 (BioGRID) [PMID 35563538]; PAXIP1 (BioGRID) [PMID 35563538]; PBDC1 (IntAct/BioGRID) [PMID 21145461]; PBX2 (BioGRID) [PMID 35563538]; PCBD1 (IntAct/BioGRID) [PMID 21145461]; PCBP1 (BioGRID) [PMID 35563538]; PCBP2 (IntAct/BioGRID) [PMID 21145461, 35563538]; PCDHA6 (IntAct/BioGRID) [PMID 21145461]; PCID2 (IntAct/BioGRID) [PMID 21145461, 35563538]; PCM1 (BioGRID) [PMID 35563538]; PCMT1 (IntAct/BioGRID) [PMID 21145461]; PCNA (IntAct/BioGRID) [PMID 21145461, 35563538].
CUL3 interacts with PCNT (BioGRID) [PMID 35563538]; PCSK6 (BioGRID) [PMID 35563538]; PDCD11 (IntAct/BioGRID) [PMID 21145461]; PDCD2 (BioGRID) [PMID 35563538]; PDCD2L (BioGRID) [PMID 35563538]; PDCD6 (BioGRID) [PMID 27716508, 35120648, 35563538]; PDCD6IP (IntAct/BioGRID) [PMID 21145461]; PDE12 (IntAct/BioGRID) [PMID 21145461]; PDE4DIP (BioGRID) [PMID 35563538]; PDHA1 (IntAct/BioGRID) [PMID 21145461]; PDHA2 (IntAct/BioGRID) [PMID 21145461]; PDHB (IntAct/BioGRID) [PMID 21145461, 35563538]; PDIA2 (BioGRID) [PMID 19261606]; PDIA3 (BioGRID) [PMID 35563538]; PDIA6 (IntAct/BioGRID) [PMID 21145461, 26949739]; PDK3 (BioGRID) [PMID 35563538]; PDLIM1 (BioGRID) [PMID 35563538]; PDLIM3 (BioGRID) [PMID 35563538]; PDLIM5 (BioGRID) [PMID 35563538]; PDLIM7 (BioGRID) [PMID 35563538]; PDPK1 (BioGRID) [PMID 34353330]; PDPR (IntAct/BioGRID) [PMID 21145461]; PDS5A (BioGRID) [PMID 35563538]; PDXK (IntAct/BioGRID) [PMID 21145461]; PDZD8 (BioGRID) [PMID 35563538].
CUL3 interacts with PDZRN3 (BioGRID) [PMID 35563538]; PEF1 (IntAct/BioGRID) [PMID 21145461, 27716508, 35120648]; PEG10 (BioGRID) [PMID 35563538]; PELO (IntAct/BioGRID) [PMID 21145461, 35563538]; PES1 (IntAct/BioGRID) [PMID 21145461]; PEX1 (BioGRID) [PMID 35563538]; PEX5 (BioGRID) [PMID 35563538]; PEX6 (BioGRID) [PMID 35563538]; PFAS (BioGRID) [PMID 35563538]; PFDN6 (BioGRID) [PMID 35563538]; PFKM (IntAct/BioGRID) [PMID 21145461]; PFKP (IntAct/BioGRID) [PMID 21145461]; PFN1 (IntAct/BioGRID) [PMID 21145461, 35563538]; PGAM1 (BioGRID) [PMID 35563538]; PGAM5 (IntAct/BioGRID) [PMID 17046835, 21145461, 35563538]; PGK1 (BioGRID) [PMID 35563538]; PGM3 (IntAct/BioGRID) [PMID 21145461, 35563538]; PGRMC1 (IntAct/BioGRID) [PMID 21145461, 35563538]; PHAX (IntAct/BioGRID) [PMID 21145461]; PHB1 (IntAct/BioGRID) [PMID 21145461, 27025967, 35563538]; PHB2 (BioGRID) [PMID 35563538]; PHF2 (BioGRID) [PMID 35563538]; PHF3 (BioGRID) [PMID 35563538]; PHF6 (IntAct/BioGRID) [PMID 21145461, 35563538]; PHF8 (BioGRID) [PMID 35563538].
CUL3 interacts with PHGDH (IntAct/BioGRID) [PMID 21145461, 35563538]; PHIP (BioGRID) [PMID 25011449]; PHKA2 (BioGRID) [PMID 21145461]; PHLPP2 (BioGRID) [PMID 28859855]; PI4KA (BioGRID) [PMID 35563538]; PIGT (IntAct) [PMID 34591642]; PIK3R1 (IntAct/BioGRID) [PMID 21145461, 27708159, 35563538]; PIK3R2 (IntAct/BioGRID) [PMID 21145461]; PISD (BioGRID) [PMID 35563538]; PJA2 (IntAct/BioGRID) [PMID 21145461, 35563538]; PKM (IntAct/BioGRID) [PMID 21145461, 35563538]; PKP2 (IntAct/BioGRID) [PMID 21145461]; PLCD3 (IntAct) [PMID 34591642]; PLD2 (IntAct/BioGRID) [PMID 21145461]; PLD3 (BioGRID) [PMID 35563538]; PLEC (IntAct/BioGRID) [PMID 21145461, 35563538]; PLEKHA4 (BioGRID) [PMID 31091453]; PLEKHG2 (BioGRID) [PMID 35563538]; PLEKHG4B (BioGRID) [PMID 35563538]; PLEKHM3 (BioGRID) [PMID 35563538]; PLK1 (BioGRID) [PMID 31815296]; PLOD1 (IntAct/BioGRID) [PMID 21145461]; PLOD3 (IntAct/BioGRID) [PMID 21145461, 35563538]; PLPP6 (BioGRID) [PMID 35563538]; PLRG1 (IntAct/BioGRID) [PMID 21145461, 26949739].
CUL3 interacts with PLXNB2 (BioGRID) [PMID 35563538]; PML (IntAct/BioGRID) [PMID 21840486, 35563538]; PMPCA (BioGRID) [PMID 35563538]; PMPCB (BioGRID) [PMID 35563538]; PMS1 (BioGRID) [PMID 17148452, 35563538]; PNMA2 (BioGRID) [PMID 35563538]; PNPLA6 (BioGRID) [PMID 35563538]; POC1B (BioGRID) [PMID 25011449]; POGK (BioGRID) [PMID 35563538]; POGLUT2 (IntAct/BioGRID) [PMID 21145461]; POLA2 (BioGRID) [PMID 35563538]; POLD1 (IntAct/BioGRID) [PMID 21145461, 35563538]; POLD3 (BioGRID) [PMID 35563538]; POLDIP2 (IntAct/BioGRID) [PMID 21145461, 35563538]; POLDIP3 (BioGRID) [PMID 35563538]; POLE (BioGRID) [PMID 35563538]; POLK (BioGRID) [PMID 35563538]; POLR1C (IntAct/BioGRID) [PMID 21145461, 35563538]; POLR2A (BioGRID) [PMID 30349055, 35563538]; POLR2B (IntAct/BioGRID) [PMID 21145461, 35563538]; POLR2C (IntAct/BioGRID) [PMID 21145461, 35563538]; POLR2E (IntAct/BioGRID) [PMID 21145461, 35563538]; POLR2H (BioGRID) [PMID 35563538]; POLR2I (BioGRID) [PMID 35563538]; POLR2J (BioGRID) [PMID 35563538].
CUL3 interacts with POLR2L (BioGRID) [PMID 35563538]; POLRMT (IntAct/BioGRID) [PMID 21145461, 35563538]; PON2 (IntAct/BioGRID) [PMID 21145461]; POP1 (IntAct/BioGRID) [PMID 21145461]; POR (BioGRID) [PMID 35563538]; PPA1 (BioGRID) [PMID 35563538]; PPAT (BioGRID) [PMID 35563538]; PPFIBP1 (BioGRID) [PMID 35563538]; PPIA (IntAct/BioGRID) [PMID 21145461, 35563538]; PPIG (IntAct/BioGRID) [PMID 21145461, 26949739]; PPIH (IntAct/BioGRID) [PMID 21145461]; PPIL4 (BioGRID) [PMID 35563538]; PPIP5K1 (BioGRID) [PMID 35563538]; PPM1G (BioGRID) [PMID 35563538]; PPP1CA (IntAct/BioGRID) [PMID 21145461, 35563538]; PPP1CB (IntAct/BioGRID) [PMID 21145461]; PPP1CC (BioGRID) [PMID 35563538]; PPP1R13L (BioGRID) [PMID 35563538]; PPP1R15A (IntAct/BioGRID) [PMID 21145461]; PPP1R9B (BioGRID) [PMID 35563538]; PPP2CA (IntAct/BioGRID) [PMID 21145461, 35563538]; PPP2R1A (IntAct/BioGRID) [PMID 21145461, 35563538]; PPP2R2A (IntAct/BioGRID) [PMID 21145461, 35563538]; PPP2R2B (BioGRID) [PMID 23135275]; PPP2R5C (BioGRID) [PMID 35563538].
CUL3 interacts with PPP2R5E (BioGRID) [PMID 35563538]; PPP4C (IntAct/BioGRID) [PMID 21145461]; PPP4R1 (BioGRID) [PMID 35563538]; PPP4R3A (BioGRID) [PMID 35563538]; PPP6C (BioGRID) [PMID 35563538]; PPP6R1 (BioGRID) [PMID 35563538]; PPP6R2 (BioGRID) [PMID 35563538]; PPP6R3 (BioGRID) [PMID 35563538]; PRAG1 (BioGRID) [PMID 35563538]; PRAMEF8 (BioGRID) [PMID 25011449]; PRDM16 (BioGRID) [PMID 35563538]; PRDM6 (BioGRID) [PMID 35563538]; PRDX1 (IntAct/BioGRID) [PMID 21145461, 35563538]; PRDX2 (BioGRID) [PMID 35563538]; PRDX3 (IntAct/BioGRID) [PMID 21145461, 35563538]; PRDX4 (IntAct/BioGRID) [PMID 21145461, 35563538]; PRDX6 (BioGRID) [PMID 35563538]; PRICKLE3 (BioGRID) [PMID 35563538]; PRKACA (IntAct/BioGRID) [PMID 21145461, 35831314]; PRKACG (BioGRID) [PMID 35563538]; PRKAG1 (BioGRID) [PMID 35563538]; PRKAR1A (IntAct/BioGRID) [PMID 21145461, 35563538]; PRKAR1B (IntAct/BioGRID) [PMID 21145461, 35563538]; PRKAR2A (BioGRID) [PMID 35563538]; PRKCI (BioGRID) [PMID 35563538].
CUL3 interacts with PRKCQ (BioGRID) [PMID 35563538]; PRKCSH (BioGRID) [PMID 35563538]; PRKD2 (BioGRID) [PMID 35563538]; PRKDC (IntAct/BioGRID) [PMID 21145461, 26949739, 35563538]; PRKN (BioGRID) [PMID 35256949, 35509820]; PRMT1 (IntAct/BioGRID) [PMID 21145461, 35563538]; PRMT5 (IntAct/BioGRID) [PMID 21145461, 35563538]; PRNP (BioGRID) [PMID 36543142]; PRPF19 (IntAct/BioGRID) [PMID 21145461, 35563538]; PRPF31 (IntAct/BioGRID) [PMID 21145461]; PRPF39 (IntAct/BioGRID) [PMID 21145461]; PRPF4 (IntAct/BioGRID) [PMID 21145461]; PRPF40A (IntAct/BioGRID) [PMID 21145461]; PRPF6 (BioGRID) [PMID 35563538]; PRPF8 (IntAct/BioGRID) [PMID 21145461, 35563538]; PRPH (IntAct/BioGRID) [PMID 21145461]; PRR14L (BioGRID) [PMID 35563538]; PRR5 (BioGRID) [PMID 35563538]; PRRC2A (IntAct/BioGRID) [PMID 21145461, 35563538]; PSAP (BioGRID) [PMID 35563538]; PSMA5 (IntAct/BioGRID) [PMID 21145461]; PSMA7 (BioGRID) [PMID 17699672]; PSMB2 (BioGRID) [PMID 35563538]; PSMC1 (IntAct/BioGRID) [PMID 21145461, 26949739, 35563538]; PSMC2 (IntAct/BioGRID) [PMID 21145461, 35563538].
CUL3 interacts with PSMC3 (BioGRID) [PMID 35563538]; PSMC4 (IntAct/BioGRID) [PMID 21145461, 35563538]; PSMC5 (IntAct/BioGRID) [PMID 21145461, 35563538]; PSMC6 (BioGRID) [PMID 35563538]; PSMD1 (IntAct/BioGRID) [PMID 21145461, 35563538]; PSMD10 (BioGRID) [PMID 35563538]; PSMD2 (IntAct/BioGRID) [PMID 21145461, 35563538]; PSMD3 (IntAct/BioGRID) [PMID 26949739, 35563538]; PSMD6 (BioGRID) [PMID 35563538]; PSMD7 (BioGRID) [PMID 35563538]; PSMD9 (BioGRID) [PMID 35563538]; PSME3 (BioGRID) [PMID 35563538]; PSPC1 (IntAct/BioGRID) [PMID 21145461]; PTBP1 (IntAct/BioGRID) [PMID 21145461, 35563538]; PTCD3 (IntAct/BioGRID) [PMID 21145461, 35563538]; PTCH1 (BioGRID) [PMID 26885983]; PTGES3 (BioGRID) [PMID 35563538]; PTMA (BioGRID) [PMID 35563538]; PTPN13 (BioGRID) [PMID 35563538]; PTPN14 (BioGRID) [PMID 35563538]; PTPRT (IntAct/BioGRID) [PMID 21145461]; PUF60 (IntAct/BioGRID) [PMID 21145461, 35563538]; PUM3 (BioGRID) [PMID 21145461]; PURA (IntAct/BioGRID) [PMID 21145461]; PURB (IntAct/BioGRID) [PMID 21145461].
CUL3 interacts with PWP1 (IntAct/BioGRID) [PMID 21145461]; PWP2 (IntAct/BioGRID) [PMID 21145461, 25011449]; PXDN (BioGRID) [PMID 35563538]; PXDNL (IntAct/BioGRID) [PMID 21145461]; PXN (BioGRID) [PMID 35563538]; PXYLP1 (BioGRID) [PMID 35563538]; PYCR1 (IntAct/BioGRID) [PMID 21145461]; PYCR2 (IntAct/BioGRID) [PMID 21145461]; PYCR3 (IntAct/BioGRID) [PMID 21145461]; PYGB (BioGRID) [PMID 35831314]; PYHIN1 (BioGRID) [PMID 28077445]; QARS1 (IntAct/BioGRID) [PMID 21145461, 35563538]; QDPR (IntAct/BioGRID) [PMID 21145461]; QPCT (IntAct/BioGRID) [PMID 21145461]; QPCTL (BioGRID) [PMID 35563538]; QTRT2 (BioGRID) [PMID 35563538]; RAB10 (BioGRID) [PMID 35563538]; RAB13 (BioGRID) [PMID 35563538]; RAB18 (BioGRID) [PMID 28499918, 35563538]; RAB1B (IntAct/BioGRID) [PMID 26949739]; RAB3B (BioGRID) [PMID 35563538]; RAB3GAP2 (BioGRID) [PMID 35563538]; RACK1 (IntAct/BioGRID) [PMID 21145461, 35563538]; RAD50 (BioGRID) [PMID 35563538]; RAD51C (BioGRID) [PMID 35563538].
CUL3 interacts with RAD54B (BioGRID) [PMID 35563538]; RAE1 (IntAct/BioGRID) [PMID 21145461, 35563538]; RAF1 (BioGRID) [PMID 35563538]; RAMAC (IntAct/BioGRID) [PMID 21145461]; RAN (BioGRID) [PMID 35563538]; RANBP1 (BioGRID) [PMID 35563538]; RANBP10 (BioGRID) [PMID 35563538]; RANBP2 (BioGRID) [PMID 35563538]; RANBP9 (BioGRID) [PMID 35563538]; RANGAP1 (BioGRID) [PMID 35563538]; RARA (BioGRID) [PMID 21145461, 35563538]; RARS1 (IntAct/BioGRID) [PMID 21145461, 35563538]; RARS2 (BioGRID) [PMID 35563538]; RB1 (BioGRID) [PMID 35563538]; RB1CC1 (BioGRID) [PMID 35563538]; RBAK (BioGRID) [PMID 35563538]; RBBP4 (BioGRID) [PMID 35563538]; RBBP5 (BioGRID) [PMID 35563538]; RBBP6 (BioGRID) [PMID 35563538]; RBBP7 (BioGRID) [PMID 35563538]; RBBP8 (BioGRID) [PMID 27561354]; RBCK1 (BioGRID) [PMID 35563538]; RBFOX2 (IntAct/BioGRID) [PMID 21145461, 35563538]; RBM10 (IntAct/BioGRID) [PMID 21145461]; RBM14 (BioGRID) [PMID 21145461].
CUL3 interacts with RBM17 (IntAct/BioGRID) [PMID 21145461]; RBM22 (IntAct/BioGRID) [PMID 21145461, 35563538]; RBM28 (IntAct/BioGRID) [PMID 21145461]; RBM3 (IntAct/BioGRID) [PMID 21145461]; RBM39 (IntAct/BioGRID) [PMID 21145461, 35563538]; RBM4 (IntAct/BioGRID) [PMID 21145461]; RBM45 (IntAct/BioGRID) [PMID 21145461, 25939382]; RBM4B (IntAct/BioGRID) [PMID 21145461]; RBM7 (IntAct/BioGRID) [PMID 21145461]; RBMS2 (IntAct/BioGRID) [PMID 21145461]; RBMX (IntAct/BioGRID) [PMID 21145461]; RBMXL2 (IntAct/BioGRID) [PMID 21145461]; RBPJ (BioGRID) [PMID 35563538]; RBX1 (IntAct/DIP/BioGRID/HPRD) [PMID 11311237, 11384984, 11861641, 12481031, 12684064, 15448697 and 23 more]; RCBTB1 (IntAct/BioGRID) [PMID 19256485, 21145461, 34878901, 35563538]; RCBTB2 (BioGRID) [PMID 19256485, 35563538]; RCC1 (BioGRID) [PMID 35563538]; RCN1 (IntAct/BioGRID) [PMID 21145461]; RCN2 (IntAct/BioGRID) [PMID 21145461, 35563538]; RCOR1 (BioGRID) [PMID 35563538]; RECQL4 (BioGRID) [PMID 29229926]; RET (BioGRID) [PMID 35563538]; RFC2 (IntAct/BioGRID) [PMID 21145461]; RFC3 (BioGRID) [PMID 35563538]; RFC4 (BioGRID) [PMID 35563538].
CUL3 interacts with RFC5 (IntAct/BioGRID) [PMID 21145461, 35563538]; RFFL (BioGRID) [PMID 35563538]; RGPD8 (BioGRID) [PMID 35563538]; RHNO1 (IntAct/BioGRID) [PMID 21145461]; RHOA (BioGRID) [PMID 19782033, 28499918, 30287810]; RHOBTB1 (IntAct/BioGRID) [PMID 18835386, 21145461, 23040068, 26100637, 30896450, 31431478 and 2 more]; RHOBTB2 (IntAct/BioGRID) [PMID 15107402, 18835386, 21145461, 29276004, 34591642]; RHOBTB3 (IntAct/BioGRID) [PMID 18835386, 21145461, 24145166, 28514442, 30190310, 33961781 and 1 more]; RHOT2 (BioGRID) [PMID 35563538]; RICTOR (BioGRID) [PMID 35563538]; RIF1 (BioGRID) [PMID 35563538]; RIGI (BioGRID) [PMID 32513696]; RIPK2 (BioGRID) [PMID 35563538]; RLIM (BioGRID) [PMID 35563538]; RMC1 (IntAct/BioGRID) [PMID 33144569]; RMI1 (BioGRID) [PMID 35563538]; RNASEH2A (BioGRID) [PMID 35563538]; RNF113A (BioGRID) [PMID 35563538]; RNF114 (BioGRID) [PMID 35563538]; RNF123 (BioGRID) [PMID 35563538]; RNF126 (BioGRID) [PMID 35563538]; RNF138 (BioGRID) [PMID 35563538]; RNF14 (BioGRID) [PMID 35563538]; RNF146 (BioGRID) [PMID 35563538]; RNF157 (BioGRID) [PMID 35563538].
CUL3 interacts with RNF166 (BioGRID) [PMID 35563538]; RNF169 (BioGRID) [PMID 35563538]; RNF187 (BioGRID) [PMID 35563538]; RNF20 (BioGRID) [PMID 35563538]; RNF214 (BioGRID) [PMID 35563538]; RNF220 (BioGRID) [PMID 35563538]; RNF31 (BioGRID) [PMID 35563538]; RNF4 (BioGRID) [PMID 35563538]; RNF41 (BioGRID) [PMID 35563538]; RNF7 (IntAct/BioGRID) [PMID 19250909, 34591642]; RNH1 (BioGRID) [PMID 35563538]; RNMT (IntAct/BioGRID) [PMID 21145461]; RNPS1 (IntAct/BioGRID) [PMID 21145461, 35563538]; RO60 (IntAct/BioGRID) [PMID 21145461]; ROCK1 (BioGRID) [PMID 35563538]; ROCK2 (BioGRID) [PMID 35563538]; RP1 (BioGRID) [PMID 35563538]; RPA1 (IntAct) [PMID 34591642]; RPA2 (IntAct/BioGRID) [PMID 21145461]; RPA3 (IntAct/BioGRID) [PMID 21145461, 35563538]; RPAIN (BioGRID) [PMID 35563538]; RPAP1 (BioGRID) [PMID 35563538]; RPAP3 (IntAct/BioGRID) [PMID 21145461]; RPL10 (IntAct/BioGRID) [PMID 21145461, 35563538]; RPL10A (IntAct/BioGRID) [PMID 21145461, 35563538].
CUL3 interacts with RPL10P16 (BioGRID) [PMID 21145461]; RPL11 (IntAct/BioGRID) [PMID 21145461, 35563538]; RPL12 (IntAct/BioGRID) [PMID 21145461, 35563538]; RPL13 (IntAct/BioGRID) [PMID 21145461, 35563538]; RPL13A (IntAct/BioGRID) [PMID 21145461, 35563538]; RPL13P12 (BioGRID) [PMID 21145461]; RPL14 (IntAct/BioGRID) [PMID 21145461, 35563538]; RPL15 (IntAct/BioGRID) [PMID 21145461, 35563538]; RPL17 (BioGRID) [PMID 21145461, 35563538]; RPL18 (IntAct/BioGRID) [PMID 21145461, 35563538]; RPL18A (BioGRID) [PMID 35563538]; RPL19 (IntAct/BioGRID) [PMID 21145461, 35563538]; RPL21 (BioGRID) [PMID 21145461, 35563538]; RPL21P16 (BioGRID) [PMID 21145461]; RPL21P19 (BioGRID) [PMID 21145461]; RPL22 (IntAct/BioGRID) [PMID 21145461, 35563538]; RPL23 (IntAct/BioGRID) [PMID 21145461, 35563538]; RPL23A (IntAct/BioGRID) [PMID 21145461, 35563538]; RPL24 (IntAct/BioGRID) [PMID 21145461, 35563538]; RPL26 (BioGRID) [PMID 35563538]; RPL26L1 (IntAct/BioGRID) [PMID 21145461]; RPL27 (IntAct/BioGRID) [PMID 21145461, 35563538]; RPL27A (BioGRID) [PMID 35563538]; RPL28 (BioGRID) [PMID 35563538]; RPL3 (IntAct/BioGRID) [PMID 21145461, 35563538].
CUL3 interacts with RPL30 (IntAct/BioGRID) [PMID 21145461]; RPL31 (IntAct/BioGRID) [PMID 21145461, 35563538]; RPL32 (BioGRID) [PMID 35563538]; RPL34 (BioGRID) [PMID 35563538]; RPL35 (IntAct/BioGRID) [PMID 21145461, 35563538]; RPL35A (IntAct/BioGRID) [PMID 21145461, 35563538]; RPL36 (IntAct/BioGRID) [PMID 21145461, 35563538]; RPL36AP37 (BioGRID) [PMID 21145461]; RPL37A (IntAct/BioGRID) [PMID 21145461]; RPL38 (IntAct/BioGRID) [PMID 21145461, 35563538]; RPL4 (IntAct/BioGRID) [PMID 21145461, 35563538]; RPL5 (IntAct/BioGRID) [PMID 21145461, 35563538]; RPL6 (IntAct/BioGRID) [PMID 21145461, 35563538]; RPL7 (BioGRID) [PMID 21145461, 35563538]; RPL7A (IntAct/BioGRID) [PMID 21145461, 35563538]; RPL7AP27 (BioGRID) [PMID 21145461]; RPL7L1 (IntAct/BioGRID) [PMID 21145461]; RPL8 (IntAct/BioGRID) [PMID 21145461, 35563538]; RPL9 (IntAct/BioGRID) [PMID 21145461, 35563538]; RPL9P7 (IntAct/BioGRID) [PMID 21145461, 35563538]; RPL9P8 (IntAct/BioGRID) [PMID 21145461, 35563538]; RPLP0 (IntAct/BioGRID) [PMID 21145461, 35563538]; RPLP1 (IntAct/BioGRID) [PMID 21145461, 35563538]; RPLP2 (IntAct/BioGRID) [PMID 21145461, 35563538]; RPN1 (IntAct/BioGRID) [PMID 21145461, 35563538].
CUL3 interacts with RPN2 (IntAct/BioGRID) [PMID 21145461, 35563538]; RPP25L (IntAct/BioGRID) [PMID 21145461]; RPP30 (IntAct/BioGRID) [PMID 21145461, 35563538]; RPS10 (IntAct/BioGRID) [PMID 21145461, 35563538]; RPS11 (IntAct/BioGRID) [PMID 21145461, 35563538]; RPS12 (IntAct/BioGRID) [PMID 21145461, 35563538]; RPS13 (IntAct/BioGRID) [PMID 21145461, 35563538]; RPS14 (IntAct/BioGRID) [PMID 21145461, 35563538]; RPS15 (IntAct/BioGRID) [PMID 21145461, 35563538]; RPS15A (IntAct/BioGRID) [PMID 21145461, 35563538]; RPS16 (IntAct/BioGRID) [PMID 21145461, 35563538]; RPS17 (IntAct/BioGRID) [PMID 21145461, 35563538]; RPS18 (BioGRID) [PMID 21145461, 35563538]; RPS19 (IntAct/BioGRID) [PMID 21145461, 35563538]; RPS2 (IntAct/BioGRID) [PMID 21145461, 35563538]; RPS20 (IntAct/BioGRID) [PMID 21145461, 35563538]; RPS21 (IntAct/BioGRID) [PMID 21145461, 35563538]; RPS23 (BioGRID) [PMID 35563538]; RPS24 (IntAct/BioGRID) [PMID 21145461, 35563538]; RPS25 (IntAct/BioGRID) [PMID 21145461, 35563538]; RPS26 (BioGRID) [PMID 35563538]; RPS26P54 (BioGRID) [PMID 21145461]; RPS27 (IntAct/BioGRID) [PMID 21145461, 35563538]; RPS27A (BioGRID) [PMID 35563538]; RPS28 (IntAct/BioGRID) [PMID 21145461, 35563538].
CUL3 interacts with RPS3 (IntAct/BioGRID) [PMID 21145461, 35563538]; RPS3A (IntAct/BioGRID) [PMID 21145461, 35563538]; RPS4X (IntAct/BioGRID) [PMID 21145461, 35563538]; RPS5 (IntAct/BioGRID) [PMID 21145461, 35563538]; RPS6 (IntAct/BioGRID) [PMID 21145461, 35563538]; RPS7 (IntAct/BioGRID) [PMID 21145461, 35563538]; RPS7P4 (BioGRID) [PMID 21145461]; RPS8 (IntAct/BioGRID) [PMID 21145461, 35563538]; RPS9 (IntAct/BioGRID) [PMID 21145461, 35563538]; RPSA (BioGRID) [PMID 35563538]; RPSAP15 (BioGRID) [PMID 21145461]; RPSAP55 (BioGRID) [PMID 21145461]; RPUSD2 (BioGRID) [PMID 26344197]; RRBP1 (IntAct/BioGRID) [PMID 21145461]; RRM1 (BioGRID) [PMID 35563538]; RRP12 (IntAct/BioGRID) [PMID 21145461, 35563538]; RRP15 (IntAct/BioGRID) [PMID 21145461]; RRP1B (IntAct/BioGRID) [PMID 21145461]; RRS1 (IntAct/BioGRID) [PMID 21145461]; RSL1D1 (IntAct/BioGRID) [PMID 21145461, 35563538]; RSPRY1 (BioGRID) [PMID 35563538]; RSU1 (BioGRID) [PMID 35563538]; RTCB (IntAct/BioGRID) [PMID 21145461, 35563538]; RTEL1 (IntAct/BioGRID) [PMID 21145461, 35563538]; RTKN (BioGRID) [PMID 35563538].
CUL3 interacts with RTL8C (BioGRID) [PMID 35563538]; RTN4RL1 (BioGRID) [PMID 25011449]; RTRAF (IntAct/BioGRID) [PMID 21145461, 35563538]; RUFY1 (BioGRID) [PMID 35563538]; RUFY2 (BioGRID) [PMID 35563538]; RUFY3 (BioGRID) [PMID 35563538]; RUNX1T1 (BioGRID) [PMID 35563538]; RUVBL1 (IntAct/BioGRID) [PMID 21145461, 35563538]; RUVBL2 (IntAct/BioGRID) [PMID 21145461, 35563538]; RWDD4 (BioGRID) [PMID 35563538]; RXRB (BioGRID) [PMID 35563538]; SACM1L (BioGRID) [PMID 35563538]; SAFB (IntAct/BioGRID) [PMID 21145461]; SAFB2 (IntAct/BioGRID) [PMID 21145461]; SAMD1 (BioGRID) [PMID 35563538]; SAMHD1 (IntAct/BioGRID) [PMID 21145461, 35563538, 35831314]; SAMM50 (BioGRID) [PMID 21145461]; SAR1B (BioGRID) [PMID 35271311]; SARS1 (BioGRID) [PMID 35563538]; SARS2 (IntAct/BioGRID) [PMID 21145461, 35563538]; SART1 (IntAct/BioGRID) [PMID 21145461]; SART3 (IntAct/BioGRID) [PMID 21145461]; SAV1 (IntAct/BioGRID) [PMID 21145461]; SBDS (BioGRID) [PMID 26344197]; SCARF2 (BioGRID) [PMID 35563538].
CUL3 interacts with SCD (BioGRID) [PMID 35563538]; SCML1 (BioGRID) [PMID 35563538]; SCO2 (IntAct/BioGRID) [PMID 21145461, 35563538]; SCOC (BioGRID) [PMID 35563538]; SCRIB (BioGRID) [PMID 35563538]; SDE2 (BioGRID) [PMID 35563538]; SDF2L1 (IntAct/BioGRID) [PMID 21145461, 35563538]; SDF4 (IntAct/BioGRID) [PMID 21145461, 35563538]; SDHA (IntAct/BioGRID) [PMID 21145461, 35563538]; SDHB (IntAct/BioGRID) [PMID 21145461, 35563538]; SEC13 (IntAct/BioGRID) [PMID 21145461, 35563538]; SEC16A (IntAct/BioGRID) [PMID 21145461, 35563538]; SEC23A (IntAct/BioGRID) [PMID 21145461, 35563538]; SEC23B (IntAct/BioGRID) [PMID 21145461, 35563538]; SEC24A (IntAct/BioGRID) [PMID 21145461]; SEC24B (IntAct/BioGRID) [PMID 21145461]; SEC24C (IntAct/BioGRID) [PMID 21145461, 35563538]; SEC31A (IntAct/BioGRID) [PMID 21145461, 27716508, 35120648]; SEC61A1 (BioGRID) [PMID 35563538]; SEC61A2 (BioGRID) [PMID 35563538]; SELENOF (BioGRID) [PMID 21145461]; SENP3 (BioGRID) [PMID 26511642, 35563538]; SEPHS1 (IntAct/BioGRID) [PMID 21145461]; SEPTIN10 (BioGRID) [PMID 21145461]; SEPTIN9 (BioGRID) [PMID 35831314].
CUL3 interacts with SERBP1 (IntAct/BioGRID) [PMID 21145461]; SERINC5 (BioGRID) [PMID 35474067]; SET (BioGRID) [PMID 35563538]; SETD2 (BioGRID) [PMID 35563538]; SETDB1 (BioGRID) [PMID 35563538]; SF1 (IntAct/BioGRID) [PMID 21145461, 35563538]; SF3A1 (IntAct/BioGRID) [PMID 21145461]; SF3A2 (IntAct/BioGRID) [PMID 21145461]; SF3A3 (BioGRID) [PMID 35563538]; SF3B1 (IntAct/BioGRID) [PMID 21145461]; SF3B2 (IntAct/BioGRID) [PMID 21145461, 35563538]; SF3B3 (IntAct/BioGRID) [PMID 21145461, 23951410, 35563538]; SF3B4 (IntAct/BioGRID) [PMID 21145461]; SFPQ (BioGRID) [PMID 35563538]; SFXN2 (BioGRID) [PMID 35563538]; SFXN4 (IntAct/BioGRID) [PMID 34591642, 35563538]; SH3RF1 (BioGRID) [PMID 35563538]; SH3RF3 (BioGRID) [PMID 35563538]; SHARPIN (BioGRID) [PMID 35563538]; SHB (BioGRID) [PMID 35563538]; SHKBP1 (IntAct/BioGRID) [PMID 21145461, 21988832, 28963344, 32296183, 34591642, 35563538]; SHLD1 (IntAct/BioGRID) [PMID 21145461]; SHLD2 (BioGRID) [PMID 30154076]; SHMT2 (IntAct/BioGRID) [PMID 21145461, 35563538]; SHPRH (BioGRID) [PMID 35563538].
CUL3 interacts with SHQ1 (BioGRID) [PMID 35563538]; SIAH1 (BioGRID) [PMID 35563538]; SIMC1 (BioGRID) [PMID 35563538]; SIPA1L2 (BioGRID) [PMID 35563538]; SIRT1 (BioGRID) [PMID 35563538]; SKIC3 (IntAct/BioGRID) [PMID 21145461, 35563538]; SKIC8 (BioGRID) [PMID 35563538]; SKP1 (IntAct/BioGRID) [PMID 21145461, 35563538, 35831314]; SLAMF1 (BioGRID) [PMID 21145461]; SLC16A1 (IntAct/BioGRID) [PMID 21145461]; SLC1A3 (IntAct/BioGRID) [PMID 21145461]; SLC1A5 (IntAct/BioGRID) [PMID 21145461, 35563538]; SLC25A1 (BioGRID) [PMID 35563538]; SLC25A10 (BioGRID) [PMID 35563538]; SLC25A11 (BioGRID) [PMID 35563538]; SLC25A13 (BioGRID) [PMID 35563538]; SLC25A17 (BioGRID) [PMID 35563538]; SLC25A22 (IntAct/BioGRID) [PMID 21145461]; SLC25A23 (IntAct/BioGRID) [PMID 21145461]; SLC25A3 (IntAct/BioGRID) [PMID 21145461, 35563538]; SLC25A5 (IntAct/BioGRID) [PMID 21145461, 35563538]; SLC25A6 (IntAct/BioGRID) [PMID 21145461]; SLC27A2 (BioGRID) [PMID 35563538]; SLC27A3 (BioGRID) [PMID 35563538]; SLC2A1 (BioGRID) [PMID 35563538].
CUL3 interacts with SLC30A1 (BioGRID) [PMID 35563538]; SLC3A2 (BioGRID) [PMID 21145461, 35563538]; SLFN11 (BioGRID) [PMID 35563538]; SLIT1 (BioGRID) [PMID 35563538]; SLIT2 (BioGRID) [PMID 35563538]; SMARCA4 (IntAct/BioGRID) [PMID 21145461, 35563538]; SMARCAD1 (BioGRID) [PMID 35563538]; SMARCB1 (IntAct/BioGRID) [PMID 21145461]; SMARCC1 (IntAct/BioGRID) [PMID 21145461, 35563538]; SMARCC2 (IntAct/BioGRID) [PMID 21145461, 35563538]; SMARCD2 (IntAct/BioGRID) [PMID 21145461, 35563538]; SMARCE1 (IntAct/BioGRID) [PMID 21145461]; SMC1A (IntAct/BioGRID) [PMID 21145461, 35563538]; SMC2 (BioGRID) [PMID 35563538]; SMC3 (IntAct/BioGRID) [PMID 21145461, 35563538]; SMC4 (BioGRID) [PMID 35563538]; SMN1 (BioGRID) [PMID 21145461, 35563538]; SMN2 (BioGRID) [PMID 21145461, 35563538]; SMNDC1 (IntAct/BioGRID) [PMID 21145461]; SMU1 (IntAct/BioGRID) [PMID 21145461]; SNAP23 (BioGRID) [PMID 35563538]; SNAP47 (BioGRID) [PMID 35563538]; SND1 (IntAct/BioGRID) [PMID 21145461]; SNRNP200 (IntAct/BioGRID) [PMID 21145461, 35563538]; SNRNP70 (IntAct/BioGRID) [PMID 21145461, 35563538].